Compound: PD119676
Species: Homo sapiens
Database: Probes & Drugs

Targets (5):
- SLC6A3 (solute carrier family 6 member 3): biochemical pActivity 5.55
- KCNH2 (potassium voltage-gated channel subfamily H member 2): biochemical pActivity 7.49
- CASR (calcium sensing receptor): cellular pActivity 10.18
- SLC6A4 (solute carrier family 6 member 4): biochemical pActivity 7.64
- SLC6A2 (solute carrier family 6 member 2): biochemical pActivity 5.27
